Transcription factor: TCF15 (transcription factor 15)
Species: Homo sapiens
Database: ChEA3 tissue library, prostate
Content: genes co-expressed with the factor in samples of this tissue

Co-expressed genes (300):
YBX2, GPAT2, IQSEC2, SSX9P, CILP2, LIG1, CLRN3, RIBC2, AC255093.1, MAGEC2, SMC1B, CTAG1B, SLITRK6, VIL1, HSPB1, CTAG1A, GRIN2D, SRRM3, RP11-206L10.17, SSX2, NKX2-5, DDX43P3, APLN, ZNF729, AF277315.13,
RP13-16H11.9, MAGEB2, REPS1, GUCY2D, GFY, TNNI3, ABRACL, SSX3, PRSS21, PRSS41, MROH6, RGS2, ZNF98, KNOP1P5, RP11-1E11.1, SSX6P, PEG10, DPEP3, HMOX2, RP11-402P6.15, CGB2, CCND1, ALDH3A2, CTD-3187F8.6, RP4-725G10.4,
AC005307.3, SLC47A1P1, CCKBR, FAM111B, PAK6, HBE1, CLIP2, MAGEL2, AC010091.1, VN1R87P, ICAM5, SPESP1, RP1-142F18.2, JPH3, MEIOB, GRM8, GON4L, RASGEF1A, ASPM, IGLVV-58, IQGAP3, RP11-746P2.3, TMT1B, RBMXP2, HSPA2,
QRFPR, IGLVI-56, SV2A, TM4SF5, RP3-422G23.4, BMP6P1, KRAS, PXMP2, LL0YNC03-29C1.1, SSX2B, OR3A2, ACTN4, CTAG2, RSPO4, IPO9, VN1R110P, RP11-22B23.1, PLOD3, HOXC10, RP11-763B22.7, CRLF1, OR3A1, ZNF723, GLDC, TM6SF2,
DPPA5, CDC25B, ZFP57, BORA, SYK, NUCKS1, CSRNP2, ANKRD26P1, IRX3, UCHL5, HMGCS1, TLX1, PHETA2, RASA4, DCAF12L2, NEURL1, PLEKHF2, TMT1A, NEMP1, PON1, RPP25, KRT7, ZNF681, FOXO1B, PTH2,
RP11-561N12.2, DTL, CGN, IRX5, SMPDL3A, RP11-551L14.7, PKMYT1, CA11, MSI1, IGHV7-81, MTNR1A, FNDC11, SLC25A24P2, PTMAP5, GPR37, HNRNPA1, AC255093.2, SPDYC, TPTE, IGLVIV-59, OR1F1, DNAAF5, ACY3, PNLDC1, HDGF,
ZNF789, AP000445.1, ASB9, CDT1, MFSD6L, DDX11, IDH3B, NRM, CTC-451P13.1, RUVBL2, MLLT10P2, MZT1, NHSL1, POLE, AC092610.12, CBY2, AF146191.6, ZNF676, POU4F2, DBX2, PCDHA13, OR1R1, RSL24D1P3, AC104073.1, TFDP1,
SART3, HMGCR, MAP7D2, POLD1, EPHA3, ANP32E, HLA-DQB1, FDPS, NUP107, KIF5A, PNMA8A, TMSB10, TBC1D3JP, DDX12P, ZNF492, GUCY1A2, EZHIP, RALGPS2, CDK2, HNF4G, NUF2, CGB1, SUPT16H, RP11-1217F2.22, ZC3H18,
PITX3, CYP2C8, NEK2, JADE2, CDH4, FSCN1, TFAP2A, RHOT1P1, RTN4RL1, PPP5C, ECEL1P3, RP11-187C18.3, GABRB2, TRAF7, CCNB1IP1, MYRF, MSH2, VWA5B2, AGGF1P10, CENPH, SMARCD1, RARRES2P11, MLLT10P1, DMRT3, MAGEA4,
TMPO, CR769776.3, SLFN13, SNRPF, ELOVL6, LIN9, URB2, PRR15, TCOF1, PUS7, DDX54, ITPA, ADSS1, RBM22P5, PCDHA2, RP11-1217F2.19, PCDHB17P, ZBED10P, FTLP12, TWNK, MCM7, IDI1, EIF3C, TLX2, RADX,
RBM8A, KCMF1, CITED2, SEPTIN8, NOC4L, GIT1, DAZAP2, SLC6A15, MVD, BBC3, SLC43A3, RP11-381E24.1, PARP1, ADGRB1, GUSBP12, UNG, SGCE, SQLE, IGHVII-78-1, DOK6, ACAT2, LL22NC03-30E12.13, RP11-885L14.1, RPL5P19, PAPSS1,
NELFB, TENT5B, IRF2BP1, STMN1, CHAF1A, TOMM40, KIF15, HNRNPAB, PCDHAC2, TTI1, SRGAP2B, TPX2, UBA2, DDX27, RP11-420K14.3, PLCB3, PRDM13, NDUFA10, HR, NRGN, PTPN1, GABRB1, PKN3, TRIM35, ERLEC1P1
